Organism: Homo sapiens
Source: Enrichr library DSigDB
Set type: genes related to a drug: targets, kinase assay hits, perturbation signatures and literature links
Resource: http://tanlab.ucdenver.edu/DSigDB/DSigDBv1.0/

Genes (13):
SMN1 CCNA2 CDK2 TP53 SMN2 RB1 TDP1 GEM CDK5 CCNB1 CDK1 CDK7 CCND1

Gene set: roscovitine TTD 00010683
